OMIM Gene-Disease Associations
Organism: Homo sapiens
Source: Harmonizome
Disease- or phenotype-causing gene mutations for heritable human diseases or phenotypes curated from biomedical publications

## emery-dreifuss muscular dystrophy 3, ar
Genes: LMNA

## epilepsy, generalized, with febrile seizures plus, type 2
Genes: SCN1A

## myopathy, myofibrillar, 5
Genes: FLNC

## aneurysm, intracranial berry, 1
Genes: ANIB1

## amelogenesis imperfecta, type ic
Genes: ENAM

## cowden syndrome 2
Genes: SDHB

## chromosome 10q26 deletion syndrome
Genes: DEL10Q26

## cowden syndrome 3
Genes: SDHD

## epilepsy, progressive myoclonic 1a (unverricht and lundborg)
Genes: CSTB

## charcot-marie-toothe disease, axonal, type 2p
Genes: LRSAM1

## leber congenital amaurosis 17
Genes: GDF6

## chromosome 17q21.31 duplication syndrome
Genes: DUP17Q21.31

## microphthalmia with coloboma 5
Genes: SHH

## glycerol kinase deficiency
Genes: GK

## hypertension with brachydactyly
Genes: PDE3A

## osteogenesis imperfecta, type xii
Genes: SP7

## ?inflammatory skin and bowel disease, neonatal, 2
Genes: EGFR

## {major depressive disorder, response to citalopram therapy in}
Genes: HTR2A

## epilepsy, generalized, with febrile seizures plus, type 6
Genes: GEFSP6

## spondyloepiphyseal dysplasia tarda with progressive arthropathy
Genes: CCN6

## homocystinuria, cbld type, variant 1
Genes: MMADHC

## {menopause, natural, age at, qtl1}
Genes: MENOQ1

## epilepsy, progressive myoclonic 2a (lafora)
Genes: EPM2A

## corneal dystrophy, schnyder type
Genes: UBIAD1

## {inflammatory bowel disease 12}
Genes: IBD12

## {prostate cancer, progression of}
Genes: HIP1

## pseudohypoaldosteronism, type iie
Genes: CUL3

## {myocardial infarction, protection against}
Genes: F13A1

## myopathy, centronuclear
Genes: DNM2

## hemochromatosis, type 2b
Genes: HAMP

